Disease: Hypothyroidism
Species: Homo sapiens
Database: DisGeNET, curated associations
UMLS: C0020676
Class: Disease or Syndrome

Associated genes (4):
- TSHB (thyroid stimulating hormone subunit beta): score 0.43; CTD; 2 papers
- TRHR (thyrotropin releasing hormone receptor): score 0.41; CTD; 1 papers
- SLC30A10 (solute carrier family 30 member 10): score 0.31; CTD; 1 papers
- KDM5C (lysine demethylase 5C): score 0.30; GENOMICS_ENGLAND; 2 papers
